Organism: Homo sapiens
Source: Harmonizome dataset GO Biological Process Annotations 2023
Set type: biological process
Association: gene-biological process associations from curated gene annotations
Measurement: association by literature curation

Genes (71):
DAAM2 EPHA5 BAIAP2 NEDD9 ROCK2 CDK10 NRG1 RICTOR CNN2 RHOG EFNA5 BAIAP2L1 FSCN1 RALA RHOQ ABRACL ARHGAP35 DAPK3 BST1 CORO1A ESAM OR2A4 MTOR PRKCD MLST8
RAPGEF3 ARHGAP17 SLC4A2 BST2 TAOK1 ARHGAP44 HIP1R CDC42 RAC1 ODAM ARHGAP18 ROCK1 TAOK2 TWF2 FAM107A F11R PAK3 CAPN10 PDGFRB RHOA PDGFA ARHGEF19 PAK1 FZD10 EZR
CRK PEAK3 CCDC88A SH3BP1 GPM6B HRAS CORO2B IQGAP2 TESK1 RAC3 SMIM22 HCK ABL1 GRHL3 CELSR1 SIGLEC15 EPHA3 DMTN ARHGEF5 DYNLL1 LRP1

Gene list: regulation of actin filament-based process
Any process that modulates the frequency, rate or extent of any cellular process that depends upon or alters the actin cytoskeleton. (Gene Ontology, GO_0032970)
Link: http://amigo.geneontology.org/amigo/term/GO_0032970
